# caudal commissure

Organism: Danio rerio
Source: ZFIN single-gene phenotypes, by affected structure or process
Aspect: zebrafish anatomy

Diencephalic tract which is located in the vicinity of the dorsal diencephalon and mesencephalon and connects the pretectal nuclei. From Neuroanatomy of the Zebrafish Brain.

Genes whose perturbation gives this phenotype (13):
- apc (APC regulator of WNT signaling pathway): (morphology) apc<zf134/zf134> ZDB-PUB-090319-17
- boc (BOC cell adhesion associated, oncogene regulated): (defasciculated) WT + MO1-boc ZDB-PUB-050322-3; (axon mislocalised) WT + MO1-boc ZDB-PUB-050322-3
- cep41 (centrosomal protein 41): (has fewer parts of type caudal commissure axon) AB + MO1-cep41 ZDB-PUB-190122-11
- kiss2 (kisspeptin 2): (absent) kiss2<tlv10/tlv10> ZDB-PUB-200530-14
- ncam1a (neural cell adhesion molecule 1a): (defasciculated) WT + MO1-ncam1a ZDB-PUB-110907-37
- ncam1b (neural cell adhesion molecule 1b): (axon decreased length) WT + MO1-ncam1b ZDB-PUB-110907-37
- nfia (nuclear factor I/A): (axon shortened) nfia<sa16768/sa16768> ZDB-PUB-210512-11
- pax2a (paired box 2a): (increased size) pax2a<tu29a/tu29a> ZDB-PUB-031103-15
- sfpq (splicing factor proline/glutamine-rich): (absent) sfpq<kg41/kg41>; ot1Tg ZDB-PUB-170411-8
- slbp (stem-loop histone mRNA binding protein): (decreased amount) slbp<ty77e/ty77e> ZDB-PUB-190130-16
- smo (smoothened, frizzled class receptor): (absent) smo<hi229Tg> ZDB-PUB-010814-7; (absent) smo<hi1640Tg> ZDB-PUB-010814-7
- st8sia2 (ST8 alpha-N-acetyl-neuraminide alpha-2,8-sialyltransferase 2): (defasciculated) WT + MO1-st8sia2 ZDB-PUB-110907-37
- tpp1 (tripeptidyl peptidase I): (axon deformed) tpp1<sa11/sa11> ZDB-PUB-130423-4

Identifier: ZFA:0000320
Synonyms: posterior commissure
Parent terms: is a diencephalic white matter; part of synencephalon
